Set: language
Organism: Homo sapiens
Source: Harmonizome dataset GeneRIF Biological Term Annotations
Set type: biological term
Association: gene-biological term associations from literature-supported statements describing functions of genes
Measurement: association by literature curation

Genes (56):
- KIAA0319 (KIAA0319)
- GSTT1 (glutathione S-transferase theta 1)
- SOX5 (SRY-box transcription factor 5)
- SLI1 (Specific language impairment QTL, 1)
- DAOA (D-amino acid oxidase activator)
- CMIP (c-Maf inducing protein)
- ZNF385D (zinc finger protein 385D)
- AVPR1A (arginine vasopressin receptor 1A)
- CYP1A1 (cytochrome P450 family 1 subfamily A member 1)
- SRPX2 (sushi repeat containing protein X-linked 2)
- BCL2 (BCL2 apoptosis regulator)
- ATP2C2 (ATPase secretory pathway Ca2+ transporting 2)
- TM4SF20 (transmembrane 4 L six family member 20)
- MAPT (microtubule associated protein tau)
- GRN (granulin precursor)
- AHDC1 (AT-hook DNA binding motif containing 1)
- LRRTM1 (leucine rich repeat transmembrane neuronal 1)
- DTNBP1 (dystrobrevin binding protein 1)
- DRD2 (dopamine receptor D2)
- PCDH11Y (protocadherin 11 Y-linked)
- ATP13A4 (ATPase 13A4)
- EN2 (engrailed homeobox 2)
- PCDH11X (protocadherin 11 X-linked)
- BDNF (brain derived neurotrophic factor)
- ETV6 (ETS variant transcription factor 6)
- MECP2 (methyl-CpG binding protein 2)
- SETBP1 (SET binding protein 1)
- SIM1 (SIM bHLH transcription factor 1)
- CACNA1C (calcium voltage-gated channel subunit alpha1 C)
- FOXG1 (forkhead box G1)
- NRG1 (neuregulin 1)
- GJB2 (gap junction protein beta 2)
- GRIN2B (glutamate ionotropic receptor NMDA type subunit 2B)
- ACHE (acetylcholinesterase (Yt blood group))
- MEF2C (myocyte enhancer factor 2C)
- ACOT13 (acyl-CoA thioesterase 13)
- ROBO1 (roundabout guidance receptor 1)
- DISC1 (DISC1 scaffold protein)
- DYX8 (dyslexia susceptibility 8)
- CNTNAP2 (contactin associated protein 2)
- DCDC2 (doublecortin domain containing 2)
- TDP2 (tyrosyl-DNA phosphodiesterase 2)
- WNT2 (Wnt family member 2)
- COMT (catechol-O-methyltransferase)
- DNAAF4 (dynein axonemal assembly factor 4)
- SHANK3 (SH3 and multiple ankyrin repeat domains 3)
- PSEN1 (presenilin 1)
- CCKAR (cholecystokinin A receptor)
- SGCE (sarcoglycan epsilon)
- CYP19A1 (cytochrome P450 family 19 subfamily A member 1)
- FOXP1 (forkhead box P1)
- APOE (apolipoprotein E)
- FOXP2 (forkhead box P2)
- CFTR (CF transmembrane conductance regulator)
- UBE3A (ubiquitin protein ligase E3A)
- ANKK1 (ankyrin repeat and kinase domain containing 1)
